BCO1 (Homo sapiens): relations recorded in curated interaction databases

BCO1 interacts with ABLIM1 (IntAct/BioGRID) [PMID 28514442, 33961781]; CHMP2A (BioGRID) [PMID 33961781]; DVL2 (BioGRID) [PMID 34299191]; MYC (IntAct) [PMID 21150319].